Organism: Mus musculus
Source: MSigDB 2026.2.Mm, Mammalian Phenotype Ontology

Members (103):
- Rhbdf1 (rhomboid 5 homolog 1)
- Spta1 (spectrin alpha, erythrocytic 1)
- Fermt3 (fermitin family member 3)
- Rgs18 (regulator of G-protein signaling 18)
- P3h2 (prolyl 3-hydroxylase 2)
- Plg (plasminogen)
- Ppp1r13l (protein phosphatase 1, regulatory subunit 13 like)
- Stim1 (stromal interaction molecule 1)
- Smad6 (SMAD family member 6)
- Myh6 (myosin, heavy polypeptide 6, cardiac muscle, alpha)
- Proz (protein Z, vitamin K-dependent plasma glycoprotein)
- Foxp3 (forkhead box P3)
- Sptb (spectrin beta, erythrocytic)
- Fads2 (fatty acid desaturase 2)
- Serpina10 (serine (or cysteine) peptidase inhibitor, clade A (alpha-1 antiproteinase, antitrypsin), member 10)
- Gp1bb (glycoprotein Ib, beta polypeptide)
- Plau (plasminogen activator, urokinase)
- Gpx3 (glutathione peroxidase 3)
- Mertk (MER proto-oncogene tyrosine kinase)
- Plat (plasminogen activator, tissue)
- Sult1e1 (sulfotransferase family 1E, member 1)
- Pik3cg (phosphatidylinositol-4,5-bisphosphate 3-kinase catalytic subunit gamma)
- Kng1 (kininogen 1)
- Gnaz (guanine nucleotide binding protein, alpha z subunit)
- F3 (coagulation factor III, tissue factor)
- Fgg (fibrinogen gamma chain)
- Gas2l3 (growth arrest-specific 2 like 3)
- Adamts13 (ADAM metallopeptidase with thrombospondin type 1 motif 13)
- Proc (protein C)
- Cd40lg (CD40 ligand)
- Hmox1 (heme oxygenase 1)
- Ptgir (prostaglandin I receptor (IP))
- Sting1 (stimulator of interferon response cGAMP interactor 1)
- Lat (linker for activation of T cells)
- Ctsd (cathepsin D)
- Jup (junction plakoglobin)
- Ptger3 (prostaglandin E receptor 3 (subtype EP3))
- F2rl3 (F2R like thrombin or trypsin receptor 3)
- Fbln5 (fibulin 5)
- Alox12 (arachidonate 12-lipoxygenase)
- Cfh (complement component factor h)
- Gas6 (growth arrest specific 6)
- Gdf15 (growth differentiation factor 15)
- Fshr (follicle stimulating hormone receptor)
- Vwf (Von Willebrand factor)
- Procr (protein C receptor, endothelial)
- Sell (selectin, lymphocyte)
- Ptgs2 (prostaglandin-endoperoxide synthase 2)
- Thbd (thrombomodulin)
- Nos3 (nitric oxide synthase 3, endothelial cell)
- Mir1a-2 (microRNA 1a-2)
- Apoe (apolipoprotein E)
- P2ry1 (purinergic receptor P2Y, G-protein coupled 1)
- Cd36 (CD36 molecule)
- Itgb3 (integrin beta 3)
- P2ry12 (purinergic receptor P2Y, G-protein coupled 12)
- Nt5e (5' nucleotidase, ecto)
- Serpind1 (serine (or cysteine) peptidase inhibitor, clade D, member 1)
- Prdx6 (peroxiredoxin 6)
- Abca5 (ATP-binding cassette, sub-family A member 5)
- Mmrn1 (multimerin 1)
- Bmal1 (basic helix-loop-helix ARNT like 1)
- Stx8 (syntaxin 8)
- Sema3a (sema domain, immunoglobulin domain (Ig), short basic domain, secreted, (semaphorin) 3A)
- Trex1 (three prime repair exonuclease 1)
- Wrn (Werner syndrome RecQ like helicase)
- Ahr (aryl-hydrocarbon receptor)
- Anxa2 (annexin A2)
- Pf4 (platelet factor 4)
- F2 (coagulation factor II)
- Fundc2 (FUN14 domain containing 2)
- Ptgs1 (prostaglandin-endoperoxide synthase 1)
- Yod1 (YOD1 deubiquitinase)
- Ackr3 (atypical chemokine receptor 3)
- Pdgfrb (platelet derived growth factor receptor, beta polypeptide)
- Nbeal2 (neurobeachin-like 2)
- Pros1 (protein S (alpha))
- Serpinc1 (serine (or cysteine) peptidase inhibitor, clade C (antithrombin), member 1)
- Tspan18 (tetraspanin 18)
- Nexn (nexilin)
- Rap1b (RAS related protein 1b)
- F2rl2 (coagulation factor II thrombin receptor like 2)
- Notch3 (notch 3)
- Slfn14 (schlafen 14)
- Mink1 (misshapen-like kinase 1 (zebrafish))
- App (amyloid beta precursor protein)
- Pik3c2a (phosphatidylinositol-4-phosphate 3-kinase catalytic subunit type 2 alpha)
- Pex1 (peroxisomal biogenesis factor 1)
- Ano6 (anoctamin 6)
- Pdlim1 (PDZ and LIM domain 1 (elfin))
- Ank1 (ankyrin 1, erythroid)
- F5 (coagulation factor V)
- Scube1 (signal peptide, CUB domain, EGF-like 1)
- Mfap2 (microfibrillar-associated protein 2)
- Epcam (epithelial cell adhesion molecule)
- Tusc2 (tumor suppressor 2, mitochondrial calcium regulator)
- Tgfb1 (transforming growth factor, beta 1)
- Fbn1 (fibrillin 1)
- Tfpi (tissue factor pathway inhibitor)
- E2f3 (E2F transcription factor 3)
- Golm1 (golgi membrane protein 1)
- Pdlim7 (PDZ and LIM domain 7)
- Flna (filamin, alpha)

Set: MP_ABNORMAL_THROMBOSIS
any anomaly in the formation within a tissue or the vascular lumen of a thrombus, an aggregation of coagulated blood containing platelets, fibrin, and entrapped cellular elements
Exact source: MP:0005048
